Organism: Mus musculus
Source: Mouse Genome Informatics, Mammalian Phenotype annotations of single-gene genotypes

Genes whose perturbation gives this phenotype (1):
- Kl (klotho): Kl<kl>/Kl<kl> PMID:24045987

Phenotype: increased a-wave latency
increase in the time from onset of stimulus to beginning of the a-wave
Identifier: MP:0012151
Synonyms: prolonged a-wave latency
Parent terms: is a abnormal a-wave latency
